syt2
Homo sapiens, Harmonizome dataset GeneRIF Biological Term Annotations

synaptotagmin II. This gene encodes a synaptic vesicle membrane protein. The encoded protein is thought to function as a calcium sensor in vesicular trafficking and exocytosis. Mutations in this gene are associated with myasthenic syndrome, presynaptic, congenital, with or without motor neuropathy. Alternative splicing results in multiple transcript variants. [provided by RefSeq, Oct 2014] (NCBI Entrez Gene Database, 127833)

Set type: biological term
Association: gene-biological term associations from literature-supported statements describing functions of genes
Measurement: association by literature curation

Genes (2):
- SYT2 (synaptotagmin 2)
- WNK1 (WNK lysine deficient protein kinase 1)
